Gene list: IST-SL2
Species: Homo sapiens
Database: Harmonizome dataset COSMIC Cell Line Gene CNV Profiles
Description: disease: carcinoma, small cell (Cell Line Ontology, CLO_0006975)
Set type: cell line
Association: gene-cell line associations by copy number variation of gene across cell lines
Measurement: copy number variation by microarray

High copy number (198):
LAPTM4B, NIPAL2, POP1, RPL30, RIDA, SNORA72, RNF19A, SLEAR, MTDH, KCNS2, POLR2K, SPAG1, SNX31, FBXO43, TSPYL5, COX6C, MIR3151, PABPC1, YWHAZ, STK3, OSR2, RGS22, MIR4471, FZD6, BAALC,
ANKRD46, KLF10, LOC100500773, MIR599, SDC2, PLEKHF2, ZNF706, CPQ, CTHRC1, ATP6V1C1, UQCRB, SLC25A32, GDF6, MIR875, PTDSS1, MIR5680, RRM2B, AZIN1, DCAF13, CFAP418, UBR5, NCALD, NACA4P, VPS13B, ODF1,
GRHL2, DPYS, LRP12, DCSTAMP, SYBU, ENY2, RIMS2, RSPO2, EIF3E, TRHR, EMC2, NUDCD1, EBAG9, PKHD1L1, TMEM74, COL22A1, ZFPM2, KCNV1, ANGPT1, ABRA, OXR1, MIR30B, FAM135B, MIR30D, UTP23,
KHDRBS3, ST3GAL1, ZFAT-AS1, MIR3610, RAD21-AS1, RAD21, LOC286094, ZFAT, EIF3H, AARD, LINC00536, MED30, SLC30A8, HHLA1, OC90, EFR3A, TNFRSF11B, MAL2, COLEC10, SAMD12-AS1, DSCC1, TAF2, ENPP2, CCN3, MIR5194,
ASAP1-IT1, EXT1, CYRIB, ASAP1, ADCY8, SAMD12, GSDMC, DEPTOR, RNF139, HAS2-AS1, HAS2, SNTB1, MTBP, TYW2, TATDN1, MTSS1, NDUFB9, ANXA13, TMEM65, FER1L6-AS1, MRPL13, COL14A1, FAM91A1, SNORA31, ZNF572,
FER1L6, SQLE, WASHC5, NSMCE2, TRIB1, CCDC26, LINC00861, SNORA25, LRATD2, NKX2-6, ENTPD4, NKX3-1, STC1, LOXL2, SLC25A37, LOC100507156, R3HCC1, NRG1-IT3, TTI2, POFUT3, MAK16, RNF122, NRG1, DUSP26, UNC5D,
KCNU1, PCAT1, MATN2, RNF5P1, TACC1, MIR1206, LSM1, LINC03042, BAG4, STAR, MIR1207, MIR1208, MIR1205, FGFR1, PLPP5, EIF4EBP1, ASH2L, LETM2, NSD3, ERLIN2, PLPBP, LOC728024, BRF2, ADGRA2, RAB11FIP1,
ZNF703, DDHD2, ADRB3, SNORD77, GOT1L1, LINC02912, CCAT1, NDRG1, POU5F1B, SLA, MIR2053, CCN4, HPYR1, DNAAF11, CSMD3, PHF20L1, TMEM71, TRPS1, KCNQ3, TG, SNORD112, MIR1204, PVT1

Low copy number (22):
SIL1, CTNNA1, CFL1P1, KLLN, PTEN, RFXAP, SMAD9, CCDC169-SOHLH2, SPART, CCDC169, SPART-AS1, CCNA1, SERTM1, CASZ1, PGGT1B, CCDC112, TRIM36, KCNN2, RAB9BP1, CYBB, DMD, ALG1L2
